# dorsal lateral ganglionic eminence cell proliferation

Organism: Mus musculus
Source: Gene Ontology annotations
Aspect: biological process
Evidence codes: IMP mutant phenotype

The multiplication or reproduction of dorsal lateral ganglionic eminence cells, resulting in the expansion of the cell population.

Genes annotated directly (1):
- Gabrb3 (GABRB3, gamma-aminobutyric acid type A receptor subunit beta 3): acts upstream of or within, IMP (part of telencephalon development) PMID:29086765

Identifier: GO:0022019
Parent terms: is a subpallium cell proliferation in forebrain; part of lateral ganglionic eminence cell proliferation
